Set: Angiosarcoma of the liver
Species: Homo sapiens
Database: Enrichr library Rare Diseases GeneRIF ARCHS4 Predictions
Set type: genes associated with a disease
Resource: https://www.ncbi.nlm.nih.gov/gene/about-generif

Genes (200):
PPP1CB, PRELID3B, UNC79, STEAP2, CFAP92, SOCS2, PLVAP, NEUROD1, A1CF, PPP3CA, CACUL1, FOLH1, ARFGEF3, BGLAP, MAOA, PRUNE2, N4BP2L2, USF3, ARID2, CPE, CNOT6L, MARVELD2, SAMD12, PRKD1, DCUN1D4,
ANKRD36, ICA1L, CSNK1A1, AEBP2, LCLAT1, ZNF280D, VPS13B, TSPYL1, TLK1, SNTB2, PALS2, SCGN, UTRN, SLC30A7, SSTR2, TULP4, RP4-635E18.9, PRXL2C, CYP4V2, SYT14, LIN7C, TOR1AIP2, G6PC2, SMAD1, QPCT,
FBXL5, ZFX, TMEM41B, SCG5, TP53INP1, SOS2, ANKRD10, BAZ2B, CARMIL1, SCG3, UBE2W, ADCYAP1, ZNF333, TMEM263, KANSL1L, RP11-515E23.1, BMPR2, FBXW7, MAP3K2, CDC42BPA, LONP2, KLHL28, PCDHGA1, UBR2, TMEM236,
INO80D, ZNF292, ZNF451, PPP1R12A, NUDT3, TMED4, WASHC4, SAR1A, UBE4A, SLC30A4, RP11-1023L17.1, ABCA5, SRGAP2B, HAPSTR1, FNIP1, THUMPD1, AKAP9, PECAM1, MIER1, PTGR2, RAB22A, PDS5B, R3HDM2, TNRC6B, TIE1,
ANKRD40, ETFRF1, FGF12, SLC30A8, ERO1B, OCLN, SYNJ2BP, RAB33B, DDHD1, SHE, PCMTD1, USP33, STRN3, DIPK2B, RIN2, MMP16, ZDHHC2, FAM171B, INS, PDE3B, SDCCAG8, VLDLR, TBC1D24, STXBP5, TEK,
SPATA1, RP11-460G11.2, MORF4L1, DNAJC3, SRSF6, THAP5, HOMER2, MAPK1IP1L, RAB3B, RC3H1, GCNT4, RICTOR, RAD52, FBXL20, REV3L, PDE6A, SEC22B, ESAM, RSPRY1, PIAS2, PFKFB2, EXOSC6, FAM76A, TCF4, SAR1B,
HOXB1, PAN3, CD200, ZBTB20, TIA1, NHSL1, ARID1B, CLEC14A, REEP3, RHOJ, RGPD5, RO60, CHP1, CPEB4, SESN3, TBL1XR1, TMEM33, MARCHF6, RUNX1T1, CADPS, ARGLU1, ETNK1, EDEM3, ARHGEF26, ZNF891,
MDM4, FRY, GAB1, TIAL1, TTC3, TRIP11, BCL6B, DCUN1D1, ARHGEF15, PAFAH1B2, ZNF570, ZNF662, UBE2B, BROX, MOB1B, RP11-453N18.1, TRA2A, LCOR, VPS13C, ZNF483, BOD1L1, MYO6, AGO3, AC008565.1, DNAJC16
